Organism: Homo sapiens
Source: Harmonizome dataset CTD Gene-Chemical Interactions
Set type: chemical
Association: gene-chemical associations by manual literature curation
Measurement: association by literature curation

Genes (2):
- DDB1 (damage specific DNA binding protein 1)
- XPA (XPA, DNA damage recognition and repair factor)

Gene set: antimony trichloride
An inorganic chloride salt with formula SbCl3. It is used as a reagent for detecting vitamin A and related carotenoids, reacting with the carotenoid to form a blue complex that can be measured by colorimetry (the Carr-Price test). Solutions of antimony trichloride were formerly used for dissolving and removing horn stubs from calves and goats. (Chemical Entities of Biological Interest Ontology, CHEBI_74856)
Link: http://ctdbase.org/detail.go?type=chem&acc=C054672
